# SAPROPTERIN

Organism: Homo sapiens
Source: DGIdb

Targets (4):
- TH (tyrosine hydroxylase): TEND, TTD, TdgClinicalTrial
- NOS3 (nitric oxide synthase 3): TEND, TdgClinicalTrial
- PAH (phenylalanine hydroxylase): activator; GuideToPharmacology, TEND, TdgClinicalTrial
- TPH1 (tryptophan hydroxylase 1): TEND, TdgClinicalTrial
